HPO Gene-Disease Associations
Organism: Homo sapiens
Source: Harmonizome
Phenotype-causing gene mutations of human phenotypes from disease knowledgebases

## midline central nervous system lipomas
Genes: ALX3

## recurrent protozoan infections
Increased susceptibility to protozoan infections, as manifested by recurrent episodes of protozoan infection. (Human Phenotype Ontology, HP_0005386)
Genes: CIITA, RFX5, RFXANK, RFXAP

## broad femoral metaphyses
Genes: FGFR3

## dilation of lateral ventricles
Genes: D2HGDH, EZH2, GCDH, GRN, NEK1

## cardiac valve calcification
Abnormal calcification of a cardiac valve. (Human Phenotype Ontology, HP_0005146)
Genes: FBN1, GBA1, HGD

## anterior segment of eye aplasia
Genes: FOXE3

## acute megakaryocytic leukemia
Genes: GATA1

## painless fractures due to injury
An increased tendency to fractures following trauma, with fractures occurring without pain. (Human Phenotype Ontology, HP_0002661)
Genes: MPV17, NGF, SCN9A, WNK1

## hypoplasia of lymphatic vessels
Congenital underdevelopment of lymph vessels. (Human Phenotype Ontology, HP_0003759)
Genes: FLT4

## anterior rib punctate calcifications
Deposition of calcium salts in point-like foci within the anterior portion of one or more ribs. (Human Phenotype Ontology, HP_0006619)
Genes: LBR

## partial development of the penile shaft
Genes: TSPYL1

## abnormality of glycoprotein metabolism
An abnormality of a glycoprotein metabolic process. (Human Phenotype Ontology, HP_0004367)
Genes: CDAN1, GNPTAB, SEC23B

## hypoplasia of deltoid muscle
Underdevelopment of the deltoid muscle. (Human Phenotype Ontology, HP_0030241)
Genes: SALL4

## anterior clefting of vertebral bodies
Anterior schisis (cleft or cleavage) of vertebral bodies. (Human Phenotype Ontology, HP_0009761)
Genes: CHRNG

## abnormal maternal serum screening
An abnormally elevated or decreased level of a maternal serum marker analytes used in screening for aneuploidy. (Human Phenotype Ontology, HP_0011436)
Genes: AFP, POR

## increased pulmonary vascular resistance
Genes: BMPR2, CAV1, SMAD9

## craniofacial osteosclerosis
Abnormally increased density of craniofacial bone tissue. (Human Phenotype Ontology, HP_0005464)
Genes: AMER1, SOST, TBCE

## absent axillary hair
Absence of axillary hair. (Human Phenotype Ontology, HP_0002221)
Genes: APOE, GJB6, SNRPE, ZBTB20

## cystic retinal degeneration
Genes: RS1

## 1-5 finger syndactyly
Syndactyly with fusion of fingers one to five (complete syndactyly of all fingers of the hand). (Human Phenotype Ontology, HP_0010708)
Genes: LMBR1

## multicentric ossification of proximal femoral epiphyses
Genes: DYM

## acute respiratory tract infection
An acute infection of the upper or lower respiratory tract. (Human Phenotype Ontology, HP_0011948)
Genes: PLCG2, TAP1, TAP2, TAPBP

## orotic acid crystalluria
Formation of crystals owing to an increased concentration of orotic acid in the urine (FMA:12274). (Human Phenotype Ontology, HP_0003526)
Genes: UMPS

## large basal ganglia
Increased size of the basal ganglia. (Human Phenotype Ontology, HP_0007048)
Genes: ATR

## anterior chamber synechiae
Genes: B3GLCT, NDP

## stenosis of the medullary cavity of the long bones
Genes: MTAP

## uveitis
Genes: ATOH7, CAPN5, IKBKG, NOD2

## mild intrauterine growth retardation
Intrauterine growth retardation that is at least 2 standard deviations (SD) below average, but not as low as 3 SD, corrected for sex and gestational age. (Human Phenotype Ontology, HP_0008883)
Genes: NSDHL

## abnormality of the proximal phalanx of the 3rd finger
Genes: GDF5

## abnormality of the musculature of the thigh
Genes: ANO5, DYNC1H1, HNRNPDL, LMX1B, TRPV4

